Gene set: GOLGA3
Species: Homo sapiens
Database: Enrichr library BioPlex 2017
Set type: proteins that physically interact with the named protein or belong to its complex
Resource: http://bioplex.hms.harvard.edu/

Genes (11):
- ZSCAN1 (zinc finger and SCAN domain containing 1)
- WASHC3 (WASH complex subunit 3)
- TMA16 (translation machinery associated 16 homolog)
- SYNC (syncoilin, intermediate filament protein)
- FGFR2 (fibroblast growth factor receptor 2)
- TSNAX (translin associated factor X)
- SPATA6L (spermatogenesis associated 6 like)
- DEUP1 (deuterosome assembly protein 1)
- GOPC (golgi associated PDZ and coiled-coil motif containing)
- LRRC36 (leucine rich repeat containing 36)
- FUOM (fucose mutarotase)
